hsa-miR-34c-5p
Homo sapiens, Harmonizome dataset TargetScan Predicted Nonconserved microRNA Targets

Link: http://www.targetscan.org/cgi-bin/targetscan/vert_70/targetscan.cgi?mirg=hsa-miR-34c-5p
Set type: microRNA
Association: target gene-microRNA associations predicted using nonconserved miRNA seed sequences
Measurement: association by computational motif search

Genes (369):
LRPAP1, ASB4, BTBD18, KDM5D, EPS15L1, MOAP1, GINS3, ARHGEF33, CYREN, B3GALNT1, RUFY2, KLRK1, KLRC4-KLRK1, LPO, PFKM, SSX5, KLF6, SACK1A, SPICE1, CALB1, ARHGDIB, THUMPD3, LRRFIP1, ZNF551, KCNK9,
FUCA2, MAP7D3, NFATC4, DNM1L, P2RY14, GLRX5, TMTC3, PLET1, KLF4, DPYD, PXDC1, ACSM2A, OVOL2, TMEM35A, S1PR3, FAM162B, PTGIS, KRI1, PLN, ZNF16, RASL12, TM7SF3, ZBTB9, MBLAC1, CCDC85A,
STAB2, CHM, TWIST2, EME1, KMT5B, GBA3, NSD2, SNAI1, ZNF844, MAOA, ZSCAN9, ZSCAN22, UCP3, MED8, NOP2, PLPP5, PRKCQ, LHCGR, ZSWIM5, LIN28A, RAD9B, PPARG, KCNJ8, GSDMB, RECK,
SIRPB1, UCN2, ATG5, SMCO1, NR1I2, XYLT1, TMEM59L, PPP1R8, TRIM21, DGAT1, KRTAP10-7, ZNF285, HIP1, ACE, AGTR1, CEP19, NETO2, ZFP41, SDR9C7, HTR2A, PAQR8, CNTNAP4, CDC23, CCL22, CHD3,
PRLR, MFAP4, ZNF672, TMEM25, ISY1, TMEM234, POU6F1, SF3B3, MRPL17, CFAP251, PEX3, UBL4A, PRKCB, COMMD9, OAZ2, RTL6, TEKT4P2, TGFA, GP5, CHST3, FBXO16, UACA, LDAH, NAT10, UBA5,
TPCN2, HOXA13, FKBP9, RNASEL, BCL6, PRSS21, STMN1, NAIP, PROZ, YDJC, PMF1, CARINH, SWT1, MID1, USP54, FOSL1, PVR, MPV17L2, GPR156, PNMA3, GPHB5, TRMT61A, BRAT1, LYST, FAM167A,
COL4A4, PAFAH2, METTL1, PGD, TRIM62, PRKCH, ZNF530, ICOSLG, SLC15A5, EI24, GMIP, HMGCS1, CBX3, PLPBP, CALCOCO2, HGH1, DPH6, KLK13, ALS2CL, CHST13, PPIL2, DMAC2, TMEM130, WFDC5, FOXJ2,
SNX9, GJD3, CHST10, DAPK2, PAQR7, ACKR1, SMIM24, WNT9B, RBM28, SLX9, APLNR, TUBA3C, C12orf57, MFN2, TSSC4, THBD, FUT5, KBTBD12, LRRC46, NMUR1, ABCC12, ADGRF2P, NLRC5, LELP1, FAM131B,
ENAM, GRAPL, HCN3, SLC35E2A, ZBTB42, ESYT3, ELMO1, HLA-DQA1, SCUBE2, POLR2J3, CDH13, MFSD12, FXYD6-FXYD2, ANKRD23, ULBP2, PTRH1, TMEM141, MARCKS, ARMC5, MYOCD, TMEM79, RNF182, ANKS1A, GATA3, SPEN,
BCO2, DNAJC16, NDUFAF6, GNPDA1, BCCIP, TSEN15, FXYD2, DBNDD1, CXCL10, TMEM167A, RHOJ, BET1, HNF4A, SELPLG, CD99L2, FUT1, KLHDC7A, DSC3, BBS1, GARIN1B, MYO1C, ZNF628, KCNC3, PSMD5, FRA10AC1,
SFXN2, ING3, NRP2, LYPD8, DOCK9, RSPO1, SERPINB2, IL21R, ECE1, PLIN4, HNF1A, ASXL2, UBN2, DPP9-AS1, LZTS2, XBP1, DUSP4, GBP5, HERC6, UNC5A, OPN4, PLA2G2F, HACE1, SPRR2G, RAB4A,
CYB5R5, BSPRY, ARPIN, TUFT1, MAPRE2, RASGEF1C, LIMD2, IKBKE, TNFSF14, LPAR2, GYPE, FBXW10B, ZNF821, UQCRQ, IL10RB, INPP5B, RNPS1, BORCS8, FOXR2, STRAP, TPD52L3, SNCA, CLIC5, DYNC1LI1, PALLD,
NQO1, MYB, COL26A1, F8, GRK6, NAGPA, WIPI2, LPCAT1, FKBP1B, PUS7L, ZNF831, STING1, TGS1, TIGD6, KLRD1, SLX4, PCSK7, SRC, IGF2BP3, METAP1, SLITRK4, CFTR, UBE2NL, CIAO1, RNF170,
SFT2D3, TBC1D22A, TEDDM1, LGR4, PNPLA8, DISC1, DLX1, FARP2, ZDHHC8, EPHA4, GALNT10, PTPRB, INF2, PCBP4, MRPL10, SLC22A12, KRT5, CDS2, ALG6, IFI35, MRPL33, MRTO4, ZHX2, RDH12, POP4,
RAD23B, ACKR4, DAG1, MS4A2, PSME1, JAZF1, PYDC1, ATP6V1E1, CNTN3, ACTR8, HMGN4, SLC38A1, DDX10, CXCL11, OLFML1, CYB561A3, FGD3, LPIN3, CCR1
